Organism: Homo sapiens
Source: MSigDB 2026.2.Hs, GO molecular function

Members (143):
- AQR (aquarius intron-binding spliceosomal factor)
- ASCC3 (activating signal cointegrator 1 complex subunit 3)
- BLM (BLM RecQ like helicase)
- BRIP1 (BRCA1 interacting DNA helicase 1)
- CHD1L (chromodomain helicase DNA binding protein 1 like)
- CHD3 (chromodomain helicase DNA binding protein 3)
- CHD8 (chromodomain helicase DNA binding protein 8)
- CHTF18 (chromosome transmission fidelity factor 18)
- CHTF8 (chromosome transmission fidelity factor 8)
- DDX1 (DEAD-box helicase 1)
- DDX10 (DEAD-box helicase 10)
- DDX11 (DEAD/H-box helicase 11)
- DDX11L8 (DEAD/H-box helicase 11 like 8 (pseudogene))
- DDX12P (DEAD/H-box helicase 12, pseudogene)
- DDX17 (DEAD-box helicase 17)
- DDX18 (DEAD-box helicase 18)
- DDX19A (DEAD-box helicase 19A)
- DDX19B (DEAD-box helicase 19B)
- DDX20 (DEAD-box helicase 20)
- DDX21 (DExD-box helicase 21)
- DDX23 (DEAD-box helicase 23)
- DDX24 (DEAD-box helicase 24)
- DDX25 (DEAD-box helicase 25)
- DDX27 (DEAD-box helicase 27)
- DDX28 (DEAD-box helicase 28)
- DDX31 (DEAD-box helicase 31)
- DDX39A (DExD-box helicase 39A)
- DDX39B (DExD-box helicase 39B)
- DDX3X (DEAD-box helicase 3 X-linked)
- DDX3Y (DEAD-box helicase 3 Y-linked)
- DDX4 (DEAD-box helicase 4)
- DDX41 (DEAD-box helicase 41)
- DDX42 (DEAD-box helicase 42)
- DDX43 (DEAD-box helicase 43)
- DDX46 (DEAD-box helicase 46)
- DDX47 (DEAD-box helicase 47)
- DDX49 (DEAD-box helicase 49)
- DDX5 (DEAD-box helicase 5)
- DDX50 (DExD-box helicase 50)
- DDX51 (DEAD-box helicase 51)
- DDX52 (DExD-box helicase 52)
- DDX53 (DEAD-box helicase 53)
- DDX54 (DEAD-box helicase 54)
- DDX55 (DEAD-box helicase 55)
- DDX56 (DEAD-box helicase 56)
- DDX59 (DEAD-box helicase 59)
- DDX6 (DEAD-box helicase 6)
- DDX60 (DExD/H-box helicase 60)
- DDX60L (DExD/H-box 60 like)
- DHX15 (DEAH-box helicase 15)
- DHX16 (DEAH-box helicase 16)
- DHX29 (DExH-box helicase 29)
- DHX30 (DExH-box helicase 30)
- DHX32 (DEAH-box helicase 32 (putative))
- DHX33 (DEAH-box helicase 33)
- DHX34 (DExH-box helicase 34)
- DHX35 (DEAH-box helicase 35)
- DHX36 (DEAH-box helicase 36)
- DHX37 (DEAH-box helicase 37)
- DHX38 (DEAH-box helicase 38)
- DHX40 (DEAH-box helicase 40)
- DHX57 (DExH-box helicase 57)
- DHX58 (DExH-box helicase 58)
- DHX8 (DEAH-box helicase 8)
- DHX9 (DExH-box helicase 9)
- DNA2 (DNA replication helicase/nuclease 2)
- DQX1 (DEAQ-box RNA dependent ATPase 1)
- DSCC1 (DNA replication and sister chromatid cohesion 1)
- EIF4A1 (eukaryotic translation initiation factor 4A1)
- EIF4A2 (eukaryotic translation initiation factor 4A2)
- EIF4A3 (eukaryotic translation initiation factor 4A3)
- ERCC2 (ERCC excision repair 2, TFIIH core complex helicase subunit)
- ERCC3 (ERCC excision repair 3, TFIIH core complex helicase subunit)
- ERCC6L (ERCC excision repair 6 like DNA helicase)
- FANCM (FA complementation group M)
- FBH1 (F-box DNA helicase 1)
- FMR1 (fragile X messenger ribonucleoprotein 1)
- FXR1 (FMR1 autosomal homolog 1)
- G3BP1 (G3BP stress granule assembly factor 1)
- HELB (DNA helicase B)
- HELQ (helicase, POLQ like)
- HELZ (helicase with zinc finger)
- HELZ2 (helicase with zinc finger 2)
- HFM1 (helicase for meiosis 1)
- IFIH1 (interferon induced with helicase C domain 1)
- IGHMBP2 (immunoglobulin mu DNA binding protein 2)
- MCM2 (minichromosome maintenance complex component 2)
- MCM3 (minichromosome maintenance complex component 3)
- MCM4 (minichromosome maintenance complex component 4)
- MCM5 (minichromosome maintenance complex component 5)
- MCM6 (minichromosome maintenance complex component 6)
- MCM7 (minichromosome maintenance complex component 7)
- MCM8 (minichromosome maintenance 8 homologous recombination repair factor)
- MCM9 (minichromosome maintenance 9 homologous recombination repair factor)
- MOV10 (Mov10 RNA helicase)
- MOV10L1 (Mov10 like RNA helicase 1)
- MRE11 (MRE11 double strand break repair nuclease)
- MTREX (Mtr4 exosome RNA helicase)
- NAV2 (neuron navigator 2)
- PIF1 (PIF1 5'-to-3' DNA helicase)
- POLQ (DNA polymerase theta)
- RAD50 (RAD50 double strand break repair protein)
- RAD54L (RAD54 like)
- RAD54L2 (RAD54 like 2)
- RECQL (RecQ like helicase)
- RECQL4 (RecQ like helicase 4)
- RECQL5 (RecQ like helicase 5)
- RFC2 (replication factor C subunit 2)
- RFC3 (replication factor C subunit 3)
- RFC4 (replication factor C subunit 4)
- RFC5 (replication factor C subunit 5)
- RIGI (RNA sensor RIG-I)
- RTEL1 (regulator of telomere elongation helicase 1)
- RUVBL1 (RuvB like AAA ATPase 1)
- RUVBL2 (RuvB like AAA ATPase 2)
- SETX (senataxin)
- SKIC2 (SKI2 subunit of superkiller complex)
- SMARCA1 (SNF2 related chromatin remodeling ATPase 1)
- SMARCA2 (SWI/SNF related BAF chromatin remodeling complex subunit ATPase 2)
- SMARCA4 (SWI/SNF related BAF chromatin remodeling complex subunit ATPase 4)
- SMARCAL1 (SNF2 related chromatin remodeling annealing helicase 1)
- SNRNP200 (small nuclear ribonucleoprotein U5 subunit 200)
- SPO11 (SPO11 initiator of meiotic double strand breaks)
- SUPV3L1 (Suv3 like RNA helicase)
- TDRD12 (tudor domain containing 12)
- TDRD9 (tudor domain containing 9)
- TOP1 (DNA topoisomerase I)
- TOP1MT (DNA topoisomerase I mitochondrial)
- TOP2A (DNA topoisomerase II alpha)
- TOP2B (DNA topoisomerase II beta)
- TOP3A (DNA topoisomerase III alpha)
- TOP3B (DNA topoisomerase III beta)
- TP53 (tumor protein p53)
- TWNK (twinkle mtDNA helicase)
- UPF1 (UPF1 RNA helicase and ATPase)
- WRN (WRN RecQ like helicase)
- WRNIP1 (WRN helicase interacting protein 1)
- XRCC5 (X-ray repair cross complementing 5)
- XRCC6 (X-ray repair cross complementing 6)
- YTHDC2 (YTH N6-methyladenosine RNA binding protein C2)
- ZGRF1 (zinc finger GRF-type containing 1)
- ZNFX1 (zinc finger NFX1-type containing 1)
- ZRANB3 (zinc finger RANBP2-type containing 3)

Set: GOMF_NUCLEIC_ACID_CONFORMATION_ISOMERASE_ACTIVITY
nucleic acid conformation isomerase activity
Exact source: GO:0120545
